# abnormality of circulating fibrinogen

Organism: Homo sapiens
Source: Harmonizome dataset GWASdb SNP-Phenotype Associations
Set type: phenotype
Association: gene-phenotype associations by manual GWAS curation
Measurement: genetic association by data aggregation from genome-wide association and other genetic association studies

An abnormality of the level of activity of circulating fibrinogen. (Human Phenotype Ontology, HP_0011898)

Genes (170):
FGB, FGA, CARINH, IL6R, JMJD1C, NLRP3, DCHS2, FGG, CPS1, CD300LF, CHD9, IRF1, SPPL2A, PLEC, FARP2, MS4A6A, TOMM7, SLC22A4, HGFAC, DIP2B, ERBB4, AFDN, SLC22A5, PCCB, SYNE1,
HDLBP, CNTNAP2, CNTNAP5, HNF4A, CTNNA1, CMTM8, ATP6V0A4, UMODL1, ROBO2, LPP, PHACTR2, C19orf47, TBC1D22A, GCA, IL1RN, MAP3K10, UTP6, SMARCA2, LRRC4C, CEP128, LGI1, SEZ6L, CDH4, AOX2P, FRY,
FARS2, PLCH1, NFIB, KCNQ1, PEX19, COPA, TANGO6, OPCML, LRMDA, BTBD9, FAM184A, AKT2, GUCY1A2, PTPRG, ZRANB1, TPP2, IQSEC1, ZNF423, SPOPL, KAZN, ADCY2, FBN3, PRKG1, DLG3, TLCD4-RWDD3,
FASTKD3, WRNIP1, ANTXR1, PPFIBP2, CUX2, SGIP1, SAXO6, TAOK3, LOC285768, CHN2, TLCD4, MAP6, NEB, RAD50, UVSSA, ADAMTS12, SULT2B1, PEA15, TMEM266, RAP1GAP, SPIRE1, PDE6D, INPP5K, DOCK2, DCAF8,
SV2B, ZFHX4, GPR6, AHCYL2, DSCR8, DISC1, ZC3H18, SLC1A3, RETREG2, NT5C2, FHIT, NWD2, NCALD, SNPH, SP4, NCK2, CSMD1, LRRC28, SRGAP3, RHOBTB1, PTPRD, FGD5, SERINC5, CDH13, BAZ2B,
TM7SF3, CTIF, SMOC1, PAPPA, FMN2, DENND1A, PDLIM4, KCNJ6, BRSK1, S100A7A, RIMS2, MIR9-2HG, SLIT3, ADCY10, DNAAF5, RGS20, ALLC, SYCP1, NCAM2, MECOM, ACSBG2, FSTL4, VAV2, TEX11, ARHGEF37,
IMMT, DHRS4L1, C4orf54, SLFNL1, NCSTN, DRC4, PRKAG2, EDIL3, NRXN3, NECAB2, POU2F1, CRABP1, ITGA9, ADCY8, PABPC1, TENT4A, UNC5CL, GPR139, DBX2, TNN

Link: http://jjwanglab.org/gwasdb/gwasdb2/gwasdb2/go_trait/HP:0011898
